Organism: Homo sapiens
Source: miEAA, NPInter mature

microRNAs (32):
- hsa-miR-103a-2-5p
- hsa-miR-1236-3p
- hsa-miR-125b-5p
- hsa-miR-149-3p
- hsa-miR-15b-5p
- hsa-miR-16-1-3p
- hsa-miR-185-3p
- hsa-miR-195-3p
- hsa-miR-205-5p
- hsa-miR-214-5p
- hsa-miR-22-3p
- hsa-miR-296-3p
- hsa-miR-3119
- hsa-miR-3126-3p
- hsa-miR-361-3p
- hsa-miR-362-5p
- hsa-miR-370-3p
- hsa-miR-409-5p
- hsa-miR-424-5p
- hsa-miR-4306
- hsa-miR-4644
- hsa-miR-486-3p
- hsa-miR-489-3p
- hsa-miR-491-3p
- hsa-miR-497-3p
- hsa-miR-500b-5p
- hsa-miR-502-5p
- hsa-miR-503-3p
- hsa-miR-644a
- hsa-miR-652-3p
- hsa-miR-665
- hsa-miR-668-3p

microRNA set: C19orf48
